positive regulation of polyamine transmembrane transport
Mus musculus, Gene Ontology annotations

Any process that activates or increases the frequency, rate or extent of polyamine transmembrane transport.

Identifier: GO:1902269
Synonyms: up regulation of polyamine transmembrane transport; up-regulation of polyamine transmembrane transport; upregulation of polyamine transmembrane transport
Parent terms: is a positive regulation of transmembrane transport; is a regulation of polyamine transmembrane transport
Regulates: positively regulates polyamine transmembrane transport
Aspect: biological process
Evidence codes: IBA biological aspect of ancestor; IDA direct assay; IEA electronic annotation; ISO sequence orthology

Genes annotated directly (2):
- Azin2 (antizyme inhibitor 2): involved in, IDA PMID:18508777; IDA PMID:24967154; IBA
- Azin1 (antizyme inhibitor 1): involved in, IDA PMID:18508777; IBA; IEA; ISO
